Organism: Homo sapiens
Source: Enrichr library Orphanet Augmented 2021
Set type: genes associated with a disease
Resource: http://www.orphadata.org/

Genes (103):
- RASL12 (RAS like family 12)
- NID2 (nidogen 2)
- COL6A1 (collagen type VI alpha 1 chain)
- OLFML3 (olfactomedin like 3)
- PAMR1 (peptidase domain containing associated with muscle regeneration 1)
- LAMA2 (laminin subunit alpha 2)
- BMPR2 (bone morphogenetic protein receptor type 2)
- HMCN1 (hemicentin 1)
- DDR2 (discoidin domain receptor tyrosine kinase 2)
- BGN (biglycan)
- ABI3BP (ABI family member 3 binding protein)
- ADGRL4 (adhesion G protein-coupled receptor L4)
- ADAM33 (ADAM metallopeptidase domain 33)
- HEG1 (heart development protein with EGF like domains 1)
- ITGA11 (integrin subunit alpha 11)
- COL15A1 (collagen type XV alpha 1 chain)
- LMOD1 (leiomodin 1)
- PKD2 (polycystin 2, transient receptor potential cation channel)
- FBXL7 (F-box and leucine rich repeat protein 7)
- ASPN (asporin)
- MEDAG (mesenteric estrogen dependent adipogenesis)
- SSC5D (scavenger receptor cysteine rich family member with 5 domains)
- CACNA2D1 (calcium voltage-gated channel auxiliary subunit alpha2delta 1)
- FAT4 (FAT atypical cadherin 4)
- FBLN1 (fibulin 1)
- HSPB7 (heat shock protein family B (small) member 7)
- FMOD (fibromodulin)
- PODN (podocan)
- C1S (complement C1s)
- PRRX1 (paired related homeobox 1)
- COL4A1 (collagen type IV alpha 1 chain)
- MXRA5 (matrix remodeling associated 5)
- ADAMTS2 (ADAM metallopeptidase with thrombospondin type 1 motif 2)
- SMAD4 (SMAD family member 4)
- MAMDC2 (MAM domain containing 2)
- LAMA4 (laminin subunit alpha 4)
- COL3A1 (collagen type III alpha 1 chain)
- BNC2 (basonuclin zinc finger protein 2)
- ABCA8 (ATP binding cassette subfamily A member 8)
- ADAMTS5 (ADAM metallopeptidase with thrombospondin type 1 motif 5)
- THY1 (Thy-1 cell surface antigen)
- PCDHGB7 (protocadherin gamma subfamily B, 7)
- CCDC80 (coiled-coil domain containing 80)
- SVEP1 (sushi, von Willebrand factor type A, EGF and pentraxin domain containing 1)
- ANGPTL2 (angiopoietin like 2)
- COL1A2 (collagen type I alpha 2 chain)
- PDZRN3 (PDZ domain containing ring finger 3)
- CLMP (CXADR like cell adhesion molecule)
- CXCL12 (C-X-C motif chemokine ligand 12)
- RBMS3 (RNA binding motif single stranded interacting protein 3)
- LDB2 (LIM domain binding 2)
- COL14A1 (collagen type XIV alpha 1 chain)
- POSTN (periostin)
- BMPR1A (bone morphogenetic protein receptor type 1A)
- GJA1 (gap junction protein alpha 1)
- COL4A2 (collagen type IV alpha 2 chain)
- TEK (TEK receptor tyrosine kinase)
- FN1 (fibronectin 1)
- LRP1 (LDL receptor related protein 1)
- ECM2 (extracellular matrix protein 2)
- FIBIN (fin bud initiation factor homolog)
- TMEM47 (transmembrane protein 47)
- MMP2 (matrix metallopeptidase 2)
- EFEMP2 (EGF-like fibulin extracellular matrix protein 2)
- MRGPRF (MAS related GPR family member F)
- THBS2 (thrombospondin 2)
- COL5A2 (collagen type V alpha 2 chain)
- SLIT3 (slit guidance ligand 3)
- ADAMTSL1 (ADAMTS like 1)
- COL6A3 (collagen type VI alpha 3 chain)
- PCDH18 (protocadherin 18)
- GAS1 (growth arrest specific 1)
- AEBP1 (AE binding protein 1)
- ELN (elastin)
- SGCD (sarcoglycan delta)
- SYNPO2 (synaptopodin 2)
- SULF1 (sulfatase 1)
- FSTL1 (follistatin like 1)
- ITGA1 (integrin subunit alpha 1)
- RUNX1T1 (RUNX1 partner transcriptional co-repressor 1)
- NAV1 (neuron navigator 1)
- ADAMTS12 (ADAM metallopeptidase with thrombospondin type 1 motif 12)
- EDNRA (endothelin receptor type A)
- DCN (decorin)
- ISLR (immunoglobulin superfamily containing leucine rich repeat)
- FBN1 (fibrillin 1)
- LUM (lumican)
- COL1A1 (collagen type I alpha 1 chain)
- PDGFRB (platelet derived growth factor receptor beta)
- SEMA5A (semaphorin 5A)
- ENG (endoglin)
- EVC (EvC ciliary complex subunit 1)
- PTGIS (prostaglandin I2 synthase)
- ZNF532 (zinc finger protein 532)
- MFAP4 (microfibril associated protein 4)
- SFRP1 (secreted frizzled related protein 1)
- PAPPA (pappalysin 1)
- PEAK1 (pseudopodium enriched atypical kinase 1)
- C1QTNF5 (C1q and TNF related 5)
- GLT8D2 (glycosyltransferase 8 domain containing 2)
- PDGFRA (platelet derived growth factor receptor alpha)
- ANGPTL1 (angiopoietin like 1)
- CDH11 (cadherin 11)

Gene set: Generalized juvenile polyposis/juvenile polyposis coli ORPHA:329971
